# radial spoke head

Organism: Rattus norvegicus
Source: Gene Ontology annotations
Aspect: cellular component
Evidence codes: IEA electronic annotation; ISO sequence orthology

Protein complex forming portion of the radial spoke that is orthogonal to the elongated stalk and which projects towards the central pair of microtubules within the ciliary or flagellum axoneme.

Genes annotated directly (4):
- Rsph9 (radial spoke head component 9): part of, IEA; ISO
- Rsph1 (radial spoke head component 1): part of, IEA; ISO
- Rsph6a (radial spoke head 6 homolog A): part of, IEA; ISO
- Rsph4a (radial spoke head component 4A): part of, ISO

Identifier: GO:0001535
Synonyms: radial spokehead
Parent terms: is a protein-containing complex; part of radial spoke
Child terms with annotated genes: radial spoke head 1 (3); radial spoke head 2 (1); radial spoke head 3 (3)
